Organism: Mus musculus
Source: Alliance of Genome Resources disease annotations
Evidence codes: IEA electronic annotation

Associated genes (1):
- Ccn2 (cellular communication network factor 2): implicated via orthology, IEA based on CCN2 (Hsa)

Disease: spondyloepimetaphyseal dysplasia, Li-Shao-Li type
A spondyloepimetaphyseal dysplasia that is characterized by childhood-onset defective skeletal development, including disproportionate short stature with relatively short lower limbs, limited joint flexion, premature osteoarthritis-like changes in weight-bearing joints, and low bone mass and that has material basis in heterozygous mutation in the CCN2 gene on chromosome 6q23.
Identifier: DOID:0051046
Synonyms: SEMDLSL
Parent terms: is a spondyloepimetaphyseal dysplasia
